# Fracture of tibia and fibula

Organism: Homo sapiens
Source: Enrichr library PheWeb 2019
Set type: genes mapped to variants associated with a trait
Resource: http://pheweb.sph.umich.edu/

Genes (19):
COXFA4, DIAPH2, HOMER2, RP11-272B17.2, FRK, KDM4C, WWTR1, BOD1, PPFIA1, TBX3, SLITRK6, ME3, CDH9, RP11-865B13.1, CFAP418, VCAN, NPAS1, ANKS3, CD36
